Pluripotent stem cell, Embryo
Homo sapiens, CellMarker 2.0

Cell Ontology: CL:0002248
Papers: Staining embryonic stem cells using monoclonal antibodies to stage-specific embryonic antigens. Methods in molecular biology (Clifton, N.J.) 2006 (PMID 16761728) | Directing differentiation of human embryonic stem cells toward anterior neural ectoderm using small molecules. Stem cells (Dayton, Ohio) 2012 (PMID 22761025)
Tissue: Embryo
Condition: normal

Marker genes (6):
- FUT4 (fucosyltransferase 4): reported as SSEA-1; experiment (PMID 16761728)
- SSEA-3: experiment (PMID 16761728)
- Alkaline phosphatase: experiment (PMID 16761728)
- SSEA-4: experiment (PMID 16761728)
- POU5F1 (POU class 5 homeobox 1): reported as OCT4; experiment (PMID 16761728, 22761025)
- TRA-1-60: experiment (PMID 16761728)
